GO term: regulation of non-canonical Wnt signaling pathway
Species: Xenopus tropicalis
Database: Gene Ontology annotations
Description: Any process that modulates the frequency, rate or extent of non-canonical Wnt signaling pathway.
Identifier: GO:2000050
Synonyms: regulation of beta-catenin-independent Wnt receptor signaling pathway; regulation of non-canonical Wnt receptor signaling pathway; regulation of non-canonical Wnt receptor signalling pathway; regulation of non-canonical Wnt-activated signaling pathway
Parent terms: is a regulation of Wnt signaling pathway
Regulates: regulates non-canonical Wnt signaling pathway
Child terms with annotated genes: negative regulation of non-canonical Wnt signaling pathway (3); positive regulation of non-canonical Wnt signaling pathway (2); regulation of Wnt signaling pathway, planar cell polarity pathway (2)
Aspect: biological process
Evidence codes: IBA biological aspect of ancestor

Genes annotated directly (1):
- daam2 (dishevelled associated activator of morphogenesis 2): involved in, IBA

Further genes annotated to more specific terms (6):
- nphp3 (nephronophthisis 3 (adolescent))
- plekha4 (pleckstrin homology domain containing, family A (phosphoinositide binding specific) member 4)
- rnf213 (ring finger protein 213)
- rnf213.2 (ring finger protein 213 gene 2)
- rspo3 (R-spondin 3)
- znrf3 (zinc and ring finger 3)
